Organism: Homo sapiens
Source: Enrichr library Jensen TISSUES (part 4 of 4)
Set type: genes or proteins expressed in a tissue or cell type
Resource: http://tissues.jensenlab.org/

Genes, continued:
RPSA, ANKRD50, RSPO3, C12orf60, TDRD1, SLC25A12, ELOVL1, MAGEF1, IFT57, NRK, ORC3, MAPK4, APOL4, UBL7, SNAI2, TMEM164, HIF3A, PI4KA, OGFOD3, SLC16A4, ZNF695, BOLA3, NGEF, RPS6KA3, NSD2,
TMEM160, HGSNAT, H2BC9, HIP1, TBX10, HPSE2, UPF3B, DNASE1L2, UCN3, LRRC45, GGA3, MFHAS1, TIMD4, DPPA4, H3-3A, POM121L12, VPS37B, BCL6B, ABL1, CFB, FAM171B, COXFA4L3, IQCC, MAMSTR, STX8,
DEFB107B, MGRN1, LAMC2, AQP1, BANF1, COL16A1, STXBP3, MIF4GD, WFS1, ARMCX1, UBXN6, TLE2, RAPGEF3, SENP1, VCAN, TTI2, LAD1, STAT5B, CCDC71, NMNAT3, HRNR, SH3BGR, TREM2, SCO1, USF3,
SPAG7, AOX1, THOC6, NHSL1, TNFRSF1A, IRGC, CDS1, RSPRY1, CHP1, IFT80, C6orf89, CLCN4, MTA2, STOM, ZPBP2, AK2, LCOR, GREB1L, YARS2, CKS2, C16orf86, LTN1, LDLRAD4, SAMD14, ARAP1,
EIF2B5, ARID1B, EIF3B, GAPT, OR52E2, AGT, WDR48, SFT2D1, RINL, PRR33, COMMD2, SREK1, EED, ACAP2, PRXL2C, POM121C, GTF2IRD1, PIGC, LIG4, DDIT4, UBB, ATP8B4, PLK4, RPS14, PRR32,
LEFTY2, PYURF, MRPS10, ZNF766, PABPN1, MYL5, MYO19, SULT1A1, CXorf58, FAM135B, PHKA1, ORC5, PCSK4, PCNT, HORMAD1, STARD3, TCAP, PUM3, CYSRT1, ANAPC7, NOSTRIN, CNIH2, IL4I1, EDEM1, EWSR1,
PIWIL1, ZNF320, RPS10, MOGAT2, TAFA2, EAF2, ADAMTSL5, CT45A2, SLC1A1, NRAP, SLC6A17, UFL1, COL10A1, SP4, DPY19L3, DGCR8, FZD3, LOC100132731, NDOR1, YA011, PRDM15, CLEC1A, CASP14, FXYD3, MARCHF10,
TATDN2, C4orf36, KIAA1217, GAL3ST4, FNDC3B, NEGR1, PTPRQ, OR5T3, HSF1, CAPS2, GLYCTK, IL12B, CSTB, BEX2, AGBL3, PUS7, SACS, ENC1, PUM2, LACC1, DSE, MBD3, GRM5, ABLIM2, TMPRSS3,
RUNDC1, RAB28, GOLGA8O, NONO, KLHL6, MTPAP, EXOC7, ANKRD39, TMEM175, VEGFA, SLC12A7, CASS4, CST9, SUCNR1, LILRB5, SHLD2, TMEM25, WAPL, POC1B, RALA, DMC1, VASH1, TMEM67, GIMAP6, CHAC1,
KIF4A, MID1IP1, CMTM4, ZRSR2, MT-ND3, SLIT2, VWA3A, UBE2K, TLX3, TOM1, SLC9B2, CIRSR, FERMT2, PTRH1, CBR4, STRN, SKOR2, ICE1, PHACTR2, DCLRE1A, VWA8, FAM221A, FGFR1, TOR1B, SPIRE2,
THUMPD3, RAET1E, SIK1, SLC27A2, HRAS, EPS8L1, CTSB, TPRKB, CFAP47, MPZL2, GALP, FMO5, MAB21L4, FAM219A, A4D104, PDGFRB, ZFYVE1, ACTG2, TPT1, DHX34, SERPINF1, SLCO4A1, SPATS2, LTV1, TCTA,
WDR75, MTHFS, SLC2A10, OLR1, COX7C, GPR183, SEC61A1, UBXN11, MRPS33, KIF26A, MEPCE, GSTM3, PBRM1, SIPA1, CEMIP, RWDD2A, GPR161, TUBD1, SLC36A1, CMPK2, XPNPEP2, PLCE1, UBTD2, CLK4, VSTM1,
MAP2K5, YIPF2, HMMR, URGCP, SDSL, SCLY, TSPAN6, ADCY8, DYNC2I2, MROH2B, BCAT1, KIAA0930, MTHFD1, KPNA4, INSYN1, CSRNP3, STK33, GYPC, NUCLEOLIN, IQGAP1, PDCD6, SYAP1, WASL, FIGNL1, WRNIP1,
DNASE1L3, NRROS, GGNBP1, ISG15, SYNDIG1, CNPY2, KIR3DX1, NETO2, EMILIN2, INHBA, C8orf82, FMR1, CLN6, CARF, RASD1, UBE4B, KCTD10, AURKAIP1, ZNF618, SCAF1, TOLLIP, HPF1, STAP2, TRIM5, ABHD1,
STX4, FAHD2B, DRC11, VCPKMT, NANS, PFDN2, FICD, ACP1, SLC35F5, RBM12B, HYCC1, POLQ, SHROOM2, ACOX3, NBAS, FOS, TCEA2, CDC123, CACNG1, TMEM225, PTPN11, ATXN2L, NANOS2, CLCN7, NPAS2,
TOMM40, SRPRB, DCBLD2, ATP6V0A2, TFRC, IK, ZBED8, C11orf91, BNIP2, NR1D2, C5orf34, FAM174A, GOLGA6A, IFNG, MOB2, THAP2, EFCAB3, STK36, ABHD12B, TMEM208, PPWD1, EIF2S3, GTSF1, ACTL9, RBM5,
AHI1, ZP2, PCDHB5, CCDC42, KLHL29, GALNT1, SYF2, ADISSP, GID8, ZGPAT, GJA10, RPP25L, CEMIP2, CIAO3, SUSD6, RASSF5, PDCD6IP, DUSP12, STARD6, PHOSPHO1, LIN28A, ALG10, DQX1, ELOA3P, METTL4,
TRMO, DBT, PTN, USP6, PHLDB3, SPDYE2, MDGA2, TRIM65, RBKS, NCCRP1, SLC25A42, EMC4, DCC, HNRNPR, ZNF146, COG1, NGB, SEMA3A, SMOX, PON3, PMVK, NENF, DCAF8L1, NAP1L2, C9orf78,
ABCG1, SPTY2D1, TNK1, IRAK1, MRPS35, LRSAM1, SLC46A1, CDH11, TMEM59, BLMH, USP47, BRD7, HGH1, TMEM98, RBP4, PPIA, TMEM38B, LOC101060360, FUT3, KLHL26, TTLL1, EEF1AKMT3, SAMM50, EIF5A2, SSH2,
GABBR2, HEPN1, CCDC81, RNF121, INIP, SERINC4, ETF1, KCTD3, ZBED11, AXL, SLC4A2, HNF1A, SLC10A7, MPPE1, SERPINB12, MFAP3L, ARNT2, TMEM64, SLC6A6, KLHL34, CERS5, TIAM2, CELSR2, ITGA5, TMUB1,
URB1, CCDC152, SENP2, LSMEM1, ITM2B, USP18, RRAS2, TUBA1A, CAGE1, NT5C, MAPK14, NES, CKAP2L, ARK2N, EDARADD, PARP16, SPATA31D1, ANKRD35, ZNF576, TBC1D14, WDR47, BAP1, BTNL8, ARNT, RAB14,
ZNG1A, CRP, SCEL, SGTB, ZNF155, SPINT1, IRF3, Q9P1L5, AIDA, OAS3, PHOSPHO2, GNAS, LOXL2, FCGR2B, CNOT9, SECISBP2, KRT6B, SLC9A7, DHDDS, RAB21, ZP4, DRG2, FBN1, OXSM, TBC1D30,
IGSF9, TCP11L2, ACE, CCDC178, QRSL1, TET1, VPS16, H2BC18, HPS5, LINC02902, TMEM78, HTR3B, PABPC5, GOLGA7B, HERPUD1, GLUD2, GFOD2, CPQ, PPM1F, SLC6A16, ELL, CEP70, XPC, MDH2, ZNF394,
CD109, GTSF1L, MYH9, SLC40A1, SEMA7A, GLI1, SVOPL, BTK, ZBTB11, ERN1, PLAAT3, TBC1D22A, B3GNT1, RNF113B, RPL12, RBM3, RSKR, TBATA, MIA2, LOC388813, VWDE, ACOT11, MOK, TTC23, CD14,
N4BP2, ZMPSTE24, NPY4R, TFAP2B, OIP5, C5, PLEKHH3, WDR38, ARHGEF15, NFS1, TTBK2, TYK2, CLEC18A, BRPF1, PLPBP, ATP4B, BBS1, EML1, DDX27, TMEM45A, PIR, DHRS13, PCBP1, TOP2A, DYDC1,
CYP7B1, SNX7, CENPM, KCNK1, TMEM38A, MVP, KIAA1755, SBNO1, INTS10, TECPR1, GPR108, CDC42EP3, RAD51B, ADAMTS14, CNR2, C7orf25, NYAP2, MCCC2, NR2C2AP, ATP1B4, BACH1, ARCN1, GRB7, PNRC2, PHC3,
HEMGN, CASP5, RAD23A, ABHD6, LRRC42, BCL2L10, RAPGEF4, C3orf62, USP50, FRG2C, GDF15, WNT9B, DSTN, R3HDM2, F2, KIF22, SWT1, GLS2, SLC22A16, FAM170B, MTMR14, STUB1, PTPN22, CYCS, PDZK1,
FBXO48, POU6F1, SLC19A2, GLT8D1, ZNF709, ASMTL, PSMA5, INTS1, TMEM61, P3H1, NCKAP1L, GARIN2, XKR6, CASP2, ZNF354A, KLHL5, SEC31B, RNASEL, ELP5, CRCP, SDF2L1, ANLN, NANP, IL13RA1, ZNF677,
PLCL2, LANCL3, BLTP3B, BUD13, CNOT4, LTBP4, CASQ2, MDS2, FMNL3, BAG1, FHIP2B, VPS13C, AAK1, NUDT16L1, CYP2C8, CFAP53, TUBB3, PCDHB15, LIG1, ADGRA3, EIF4EBP3, RABGAP1L, DNAJC5, C6, PEX14,
UBR3, KATNAL2, CEP15, NOVA1, CIZ1, CAB39L, TOMM6, DENND6B, ATP5PD, CYP2C19, GFPT2, BEX3, ACSL4, NKAPD1, NR4A3, ZNF397, HOXA1, ARL8B, ANXA2, EFCC1, PRDM5, SLC9B1, B9D1, TANC2, BTBD8,
NALF1, PSTK, SLC35E1, NUP62, COL22A1, OR4C3, ELOVL6, CEACAM18, SULT2B1, TNNI1, SDF2, MRPL54, TXLNB, TACC1, ZMAT2, AGBL1, TMCO6, CD300LD, TMEM177, SCUBE2, PPA1, HGS, DIS3L2, ZNF784, OSBPL9,
TRIM8, GNG2, WDR7, KRT18, FUOM, RGS3, INAVA, HTRA3, KCNQ1, SF3B5, GNB4, BECN1, MROH2A, NAV2, KCND2, CALY, ZFAND5, PRUNE2, DAND5, GIMAP8, ARFGEF3, HDAC6, LOC101059935, SCCPDH, NXPE2,
EIF6, AIFM2, LRG1, RNF215, GRPEL1, CFAP126, NUCB1, SAP30, PRKACA, SEC14L5, ALKBH4, TRANK1, HAVCR2, SP2, TTC9C, GLRB, NXF5, AKAP17A, MGST1, TBC1D3B, SEMA6B, FLRT3, IRF8, RIOX2, FER1L6,
GTF3A, KCNA5, RNF180, PPHLN1, TOGARAM2, LEO1, FANCB, HNRNPU, LAMP5, H2AC12, LGALS3, TMPRSS11D, ACSL1, LSM7, VPS37C, KCNA10, CGB2, LIPK, FBXL17, BMP3, RIPOR3, ABHD2, HTATIP2, MCOLN2, VSIG2,
ESR2, ANKRD7, GIN1, EEF1A1, EIF1AX, STARD9, ALG9, CDC23, ATP6V1C2, IGSF21, ZCCHC24, CDK11A, GCSAML, STARD7, GTF2B, FASTKD1, FAM149B1, IPO5, NEK8, CST8, MCM4, POLR2C, LDLRAP1, BICD2, PEA15,
MOV10L1, DDX5, PTPN18, UBE3D, SPAG9, SLC36A4, TSR2, PEX6, CT45A5, DCAF11, PIK3R1, KIF5B, PPP2R2D, CWF19L1, OSTF1, AKAP8L, ZBTB2, PATZ1, HPRT1, LGMN, GPKOW, ZNF79, ANKAR, ACOT9, SZT2,
CMYA5, PNLIPRP3, PMM1, ANKRD13A, EFTUD2, ZNF76, NR5A2, CCDC186, TBCA, SVIP, TMEM120B, MRPS26, PCCA, SLC28A2, ITCH, BTBD18, PHF13, ADAMTS6, DDX21, PPP6R3, HFM1, SLC44A5, GORAB, NDUFAF6, LMBRD1,
FASTKD5, ZNF687, COMT, SGIP1, ZNF443, MYD88, ZNF653, PPP1R37, SEL1L3, PIH1D2, NAP1L4, RPRD1A, DEMA1, APEX1, MYO1H, DUS2, SYT7, INTS15, ZNF211, PRDM10, MITD1, SHISA6, DNTT, ANKFN1, RPL26,
ING2, LAPTM4B, RPUSD2, U2AF1L4, ZNF407, SACK1A, DYRK2, ALK, BOLA1, PPP1R14B, TP53BP1, FAM184B, ENY2, MTREX, HCRTR1, PTDSS2, TMCC2, NFKBID, TTLL9, KL, DYNLT3, RUVBL2, AURKC, EHHADH, AK5,
ISY1, SOCS6, WFDC8, TM4SF1, SPMIP5, CNST, NSMCE4A, ST6GAL1, ASB6, ARL5A, MCC, TAF6, FZD6, HIVEP3, PRKAR1B, CACNA1H, VWA1, KIF9, ALG8, C5orf58, ASCC1, MYBL2, CUL5, LMTK1, TNKS,
POM121L2, INSIG2, NDUFAF4, RLIM, FBP1, NSA2, SP1, GPRASP2, COMMD8, S100A13, TNFAIP6, HCFC2, ILKAP, UBQLN2, MRPL39, HEY2, ALDH1L1, TMEM35B, PTPRK, NUDT4, NELL1, RALGAPB, PARM1, RSPH4A, COG4,
DENND2A, ZEB1, CARD19, SIX1, TOR1AIP1, KRI1, LOC100132247, FBXL16, ENOX1, TDRD7, CLCN6, ITGB7, PRRG3, BAG6, QSER1, ZBTB7A, AMBRA1, ZC3H7B, ACTN4, PLPPR4, SPATA17, GADD45GIP1, PGAM2, MGST2, XIRP1,
C2orf66, KCTD16, GCNT1, MAP3K15, LRRC4B, ABCG5, PDE7B, SNX10, ELOA2, VRTN, SLC22A2, RNF8, AP3B1, KIAA0087, SLX4IP, TNIP2, CDKN2C, PARD6A, TARBP1, SLC26A4, NCBP2L, KBTBD12, CMC2, TNC, CCNDBP1,
MMAB, ZNF782, M6PR, KRT9, AIMP2, WDR12, TNFRSF10B, EN2, LINC01549, CMKLR1, PBX3, VPS26A, FAM171A2, CHAD, CIART, FBXL13, SLC38A10, ATP1B1, COL25A1, RARB, TBC1D31, KCNJ4, BMAL1, WDR90, RALGDS,
KNTC1, ELAVL1, CRY2, NIPAL3, BMPR1A, EIF4E2, PTPN3, UQCC2, DELE1, FDXR, H2BW1, PCSK1, SLC16A2, ATP1B3, FRMD5, LMNTD2, UIMC1, ZNF280D, OSBP2, CALD1, RPS7, SET, AGL, UGDH, GATA6,
POLR3GL, LPAR2, DVL3, RAB1B, MXRA7, WIPI1, SGMS2, SERPINH1, HFE, MAN1A2, NAT8, FAM174B, TEX26, IL20, CHURC1-FNTB, FAM114A2, ZNF570, BIRC5, GLE1, ERAP1, U2AF2, SYTL5, RB1, APOLD1, DCAF4,
GLYATL1, MEOX1, PRDX6, DNM1L, MYT1L, CHDH, TRABD2A, DNAJC3, S1PR1, GNAI1, GBP3, DNAJC28, SPRY3, FAM32A, TFAP2D, FRMPD4, MAD2L2, SCD, MZT2B, EPHA1, SLC4A5, SAMD12, ERVFRD-1, DDIAS, SELENOM,
IFNA4, UBC, RPS6KA6, TEKTIP1, TASOR2, HTR2B, RIGI, NLRP2, SNX16, CCNQ, KLHL18, HUS1, YY1AP1, ANKRD49, MRPL44, TP53BP2, CHCHD5, CEP44, E7EMW9, HNRNPC, LRRN4CL, CCT7, NBPF12, Q9P184, THRA,
SYNE3, SGO1, HIPK2, LZIC, KLHDC1, ERI2, ANKRD13C-DT, ACSBG2, PFDN4, ESCO1, GPRC5C, PPP2R5B, DBF4, SNRNP35, SHC3, VMA12, TMED4, BOLA2, ELMO1, TUBAL3, NOMO3, RWDD3, AGBL5, RAB22A, CASP16P,
TXNDC16, TIGD7, TOPBP1, MAGEA4, SUGCT, EIF3M, COA4, FAM20B, EIF3G, ERH, CCDC121, P2RY6, FAM135A, TRAPPC2L, MRPL21, LHX5, STARD5, GASK1B, GM2A, ITGB6, CLPTM1L, C1QTNF1, PAPPA, SAMD4B, RBL1,
MACROH2A2, FBXW5, IGFBP5, RAI1, E7EP86, ZFP28, HEMK1, C1QTNF6, C1orf198, C1orf174, OR2W3, RECQL, ZBED5, CCDC157, AFP, OR8S1, KIFC2, CORO7-PAM16, RUNDC3A, RAD50, UNC13C, GNAZ, ATP8B2, TREM1, PRICKLE2,
DLGAP1, FHL5, IFT22, KLF17, ACOT8, TRMT1, PIGP, AHSA1, DUSP14, SMARCA5, CARD16, FAT4, EXOSC9, GIT1, ZC3H18, HLX, SCN7A, ZNF503, SLC14A2, NDUFA5, KCNJ12, NPC2, MINPP1, CDH5, SHANK2,
VSIG8, HMGN3, ABL2, IBA57-DT, EPHA8, GPAT3, ESYT2, OXA1L, SACK1B, FAT3, BRD9, CCNG1, VWF, HERC2, DDX3Y, GGT6, CHRNA10, PPP4R1L, STAU1, CALHM6, GGT5, FRG2, AZIN1, XPA, GRB2,
STEAP2, TRABD, APBA3, PPT1, KATNAL1, FAS, IGFALS, CIC, OGFOD2, PRPF39, SLC4A8, ZNF419, CREB1, PDE4D, GON7, PHTF2, ERICH6B, SCARB2, ZNF639, MAPK6, C11orf52, ZDHHC11B, PLEKHM3, TRIM2, GOT2,
RASGRF1, HOXC8, POLH, ITGA9, DAPL1, PSMB6, BEST3, CNTLN, TTC17, TRPM1, NUDT7, EPB41L4B, DEFB129, TPSAB1, LMAN1, OSCP1, RAB2A, RNF141, NPY, TXNDC9, SLC35E2B, TTI1, VDAC3, TIMM23B, TBP,
CREB3L3, ARL8A, MAT2A, TBCB, PEX39, LDLR, SLC25A11, NAPSA, ADO, ATP13A3, AHNAK, PKD2L2, NPM2, PGM1, RBM7, PDAP1, HAT1, CELSR3, USH1C, RAB33A, TRPM2, STAG2, RPS15, LINC02693, YWHAG,
FAM241A, ARGLU1, ZNF783, ST7-OT4, ERCC3, CEBPZOS, BORCS5, ITGB8, STX18, ZNF408, SMIM20, PODN, HMGA2, TIMM10, SUPT16H, YIPF6, MALT1, A4GALT, SPNS1, ZNF540, KIAA1328, TSG101, NKX3-1, HSPB1, SP3,
AMPD1, RBM20, KEL, ZNF227, LOC100996643, JMJD4, SHH, TMEM234, RPS4Y1, ITGA3, PRAM1, SLC22A24, SYNPO2L, ZNF615, SACK1G, SEPTIN10, TMC2, MCAT, PTPN12, GPR31, TMEM233, MAP3K8, MUM1, MORF4L2, RARG,
BSCL2, STOML3, ABHD11, ARPC2, MMP14, LOC100131514, ARFRP1, B4GALNT2, DEFB126, DDX39A, S100B, ACADSB, TMPRSS2, SALL1, BLVRA, AK8, SLC12A3, GSS, AGPS, TUFT1, CYP2A7, HTT, AQP11, LRTM1, KCTD11,
PILRB, SSRP1, CP, LENG1, DOCK1, CXCL14, AFG2A, ATOSB, QARS, ARHGAP10, DSG1, DCAF8, ADIG, ZNF317, PIGQ, BEX4, GHITM, RGP1, FKBP3, CATSPERZ, CDH26, TRO, GSTT1, USP30, WDR6,
NBEAL1, TOX, WFIKKN2, POLB, MROH9, TIMM50, MAML3, CCDC160, FAM216A, KLHDC3, MYO9A, CSNK1G3, PPEF2, COPZ2, NECTIN1, MIA3, TTC33, MRGPRF, UBE2G1, SF3A2, CCN2, ARHGEF35, CEBPB, RPL10, C1orf94,
APPL2, RRP36, SF3B4, COG8, ATP5F1A, PTDSS1, C15orf62, ALLC, POGK, ESD, CLIP2, CDKN2B, OR2M4, RASSF8, GCNT2, GJB1, MGAT3, HP1BP3, SHISA3, TCF25, ALKBH7, CFAP299, STK32C, PURB, ANXA7,
FANCE, APOBEC3A, F8, CETN1, DCAF4L2, KRABD2, U2AF1, AGAP4, ZBTB21, MOCS1, ERAP2, RAB6B, GUF1, FAM153A, TRIM68, TUBGCP5, CACNA1E, ARFIP1, CFAP210, HNRNPUL1, C16orf96, GIPC1, RHOA, ANKRD18B, TSPAN13,
GRM1, SERBP1, IDE, ARHGEF12, ELF4, SPATA21, ATP7B, AAMDC, ASB3, GARS1, RABAC1, CARM1, CD9, HAPLN3, SPECC1, ABLIM1, BHLHE23, DUSP1, FAM9B, UBE2F, ENPEP, NAF1, VPS45, DCTN6, ALYREF,
JAKMIP2, FAAP100, AGO3, DISP3, RSBN1L, MMUT, LSG1, DRD1, CALCOCO1, UBE3B, GJD3, ADM, UTP6, THNSL1, SEPTIN6, LAP3, SMARCAL1, C22orf42, EXOC4, PTGR2, CRBN, GSTA2, ASB7, PEAR1, KLF14,
CT83, B3GAT1, PPP2R2C, NPSR1, LMBRD2, SURF6, TRIM61, ZBTB10, EIF3E, BRAF, SCNN1B, PHKA2, MYO15A, CD164, ACADL, JSRP1, NEURL4, SLC25A32, IL20RA, SLC31A1, CDH3, HSPA12A, LMX1A, OTUD6B, PSAPL1,
SLC45A4, DENND4C, PARL, RPS6KB1, EFNA5, MANBA, SMC3, RAB32, RFPL4A, PTPRU, PLCD1, PITRM1, SPATS2L, DLX3, TRMT2A, SETD1A, SIAE, TCEAL1, RASSF4, SS18, WIPI2, LIPT2, HMGXB3, SH2D7, ABHD3,
TMC3, NBEA, CHI3L2, SLBP, CCDC120, LSR, LAMTOR4, HPS4, PFKM, DNAJC14, MRPL17, PARP12, NIPSNAP3B, ARHGEF39, PIGN, ALDH6A1, PLEKHG4, PAIP2, NDP, SSBP1, TFEC, NOCT, DCUN1D2, CCDC158, MTARC2,
CNIH4, AZIN2, HM13, ING1, TAB1, DEFB113, ANTKMT, ENTPD5, GCC1, TMC6, OLIG3, BCO2, SNCAIP, IVD, ATP11AUN, GLT8D2, CCT8L2, SLC25A13, TAPT1, GCNT3, PAX4, ROR2, ADAMTS3, POLR1A, SOCS5,
THAP10, RCC1, CCDC185, C11orf65, MRPL15, ZNF668, SEZ6, ABCA9, CCT4, C5orf63, SMARCB1, PRDX2, MGLL, P2RY14, ATP2B1, PCMTD1, PAPOLB, KIF24, UPK3B, PTPN1, CLNS1A, NCAPH, DDX28, RRM2B, BDNF,
GATB, B8ZZR3, TAS2R42, TMUB2, PARP11, KLF16, ETHE1, UBAP2, MACROD1, PSMA6, DEFB133, RPAP3, KIF5C, SLC22A1, F3, IDO1, UQCRB, NUCB2, SMCO4, RALGAPA2, PRR25, LGI4, GPR84, DDB2, IPPK,
LOC100506127, MICOS10, YWHAH, LONP1, PAX3, SMAD3, DNAJC10, CCDC9B, KANK2, TUBB4A, RAB3IP, SPDYE1, GSR, TERB2, TTLL5, WDR37, SCN4B, DMRT3, STRN3, DDX25, SFTPC, SELENOT, H2AC21, IL32, ZNF750,
NPB, NSUN4, PPIL3, CDKN2D, NEBL, PLD4, EPGN, DDX51, NMU, TRAPPC2, PRR11, PLB1, ACLY, PRR23E, CNDP2, RABL3, PITHD1, MAPK11, CEP76, ZNF717, CALCOCO2, NTPCR, CATSPERB, SNX20, LMNTD1,
ZSCAN16, UBR1, CTNND1, PPP1R3C, ENOSF1, PHGDH, TMEM132C, SHF, PNPO, ZNF266, NEUROG2, PITPNC1, MYOF, TMEM107, CTXN1, MIS18A, MYO1D, ABCA3, HNRNPK, ZNF71, TINF2, PIN1, RREB1, PIGS, DACT2,
CDH7, DHRS3, PTPDC1, LNPEP, PPP1R13L, ZHX2, DIAPH2, CPOX, CABS1, WDHD1, MT-CO3, ESS2, HK2, FAF1, TACO1, GPD2, RGS7, CA13, HMGXB4, TPP2, BCDIN3D, SAYSD1, NMNAT2, ATP2B3, TENT4A,
AMDHD1, MYO3A, PSMD13, ATOSA, ASAH1, P2RY13, IGSF6, CALML3, SKIC3, CROT, CIAO2B, PTAR1, RPP40, DOP1A, ANKS4B, FAM185A, SAMD3, PRMT5, LINC02907, PCYT1A, TMEM126A, CFAP61, CCDC190, RAVER2, EYA4,
SNRPC, SYNJ2, CSF2RB, ERICH1, ZFPM2, MAPK8IP3, PFN1, GARIN6, H3C15, DISC1, CHD1, MMP11, FEN1, TSPAN2, A6NFM0, GSTA5, SYPL1, TFB1M, CLTB, CTBP1, ATP5PO, RNF11, AK9, CUL1, ASNSD1,
ASB4, LRIT3, SRP9, NCF4, CRISPLD2, CTTN, AARS2, ZNF652, PDK4, IKZF5, FAIM2, PCP4, SNX14, STYK1, PDK2, RILP, DHX9, ASXL3, USP6NL, MMP21, RFX1, TESMIN, SHISAL1, HOXB9, ACBD5,
CCDC15, LTA4H, H0Y6Q5, METRNL, AXIN2, RASSF3, GNL3L, POLR1F, NFKBIA, CCDC91, LRRIQ1, ZNRF1, ZMYM5, CTBS, ACSS1, INKA1, PYCARD, ARMCX4, FAM21D, CCDC93, ZNF382, FBXO24, L1CAM, KLF2, CHD4,
CDV3, LSM12, FEZ2, ERAL1, MSX2, SCPEP1, FBLN5, FGFR4, TOP2B, GADL1, GRIPAP1, PIK3CB, CA5B, CEP57L1, TPBG, ANK2, FTCD, GPR22, LIFR, RAPGEF5, SLIT3, UROD, HDGFL3, TMED9, STK26,
LRRC39, CHCHD7, MED16, MEPE, C1GALT1, KNG1, CARD6, LAYN, SOCS1, PLCD4, EEF1AKMT1, PPP2R2A, STARD8, CCDC140, NLGN1, RNF40, CD99L2, RDH13, SCNN1A, PTCD2, KYAT3, DAD1, UBE2J1, SCRIB, ATF3,
WDR43, CENPB, SSBP2, TMEM41A, ATXN7L1, CDC16, HEATR6, ATM, DGAT2, ARIH1, ARHGEF28, ZNF45, DLL4, UCP1, NXF1, SON, TATDN3, CWH43, LRRC56, TSC1, CES3, ASAP3, PSMG3, REPIN1, ARMCX5,
CYP2R1, PTP4A2, TCEAL7, ZNF347, STAM2, DAPP1, SEMA5A, ACO2, PTMS, ATP2A3, IFNA17, TAF12, FBXW10B, GPRC5B, DMAC1, SREBF1, FHOD3, CRYBA2, CRTC1, C5orf15, INTS2, TTC21B, SPICE1, CNTNAP1, AHCTF1,
TTF1, SARS1, ERI1, TMTC2, CD40, TBR1, MRPL9, VIP, ASCC3, JMJD6, PAQR7, BUB1B, USP40, C1QA, ZNF839, SYNJ2BP, PTGES, CYP2A13, FKBP5, RSPO2, MS4A8, PRSS36, SNRK, GNL3, HSPE1,
NAPB, NDUFAF1, OBSCN, RPS13, CEP120, HSD17B12, CASC3, CAMK1G, TEX29, PELO, GREB1, MRM2, ZNF572, IL22RA2, WDFY4, RANGAP1, NLRP3, MEIOB, SMTN, SLC16A1, CD2AP, C5AR2, PPP5C, DHRS7C, GARIN4,
AQP6, GOLM1, FAHD1, ENTR1, BAHCC1, IDUA, DR1, CIB3, RELN, LAIR1, UTS2, SBNO2, RNF144B, CHRNA4, FOXD4L6, TPPP, SLC16A3, PRKAA1, MND1, E7ENT1, CAB39, ZNF185, FSIP1, REEP5, LGI2,
GSDMB, YT011, BMPER, N4BP2L1, ZNF169, RCC1L, TPM1, RPL14, PLCXD1, CNTNAP3B, NDUFV3, IDNK, ATPAF2, PALM3, CEP85L, PDE7A, MCPH1, SLC17A5, GNS, STYXL2, MCOLN1, TPD52L3, USP44, CPN2, MFF,
TEP1, NF2, MDP1, UBE2M, ADD2, CD3G, TFR2, FAAP24, CABCOCO1, CD55, ASPSCR1, KCMF1, REV1, ZBTB8A, AKAIN1, SELL, NOX4, KPNB1, CCDC180, AGAP3, WDFY3, MAP3K19, MRPL23, PROSER1, CLEC4M,
SPATA45, GPR152, TMEM150A, HAO1, WIPF2, FLCN, PAAF1, ACKR1, TRIM67, PRPF18, KDM3B, ATG4B, PCF11, MCM3, SEBOX, RPUSD1, ANO10, DUSP28, CBLC, SCAI, SERINC2, PCDHB3, SAXO1, FEZ1, GPI,
ANGEL1, HTATSF1, NXT2, ATP7A, DNAJC24, MPZL3, KANSL2, KPNA6, MT-CO2, P4HTM, SP100, CCDC97, NOX1, EXOSC4, RIPK3, TDRD3, EIF3A, PTCD3, CELF1, DOHH, SPATA32, FAM3C, WDR62, RPL3, DZIP1,
SEPTIN7, DCAF12L1, NAPA, RIC8A, PDSS2, NELFA, VXN, EPS15L1, GNPDA2, GOLGA1, GNG5, GCG, TRIM23, HPDL, AGK, ADCY3, COA7, E2F1, HADH, ZDHHC3, FILIP1, SLC18A2, COL20A1, C8orf33, GLA,
CTNNB1, ADAM17, PGPEP1L, NRBP1, KDF1, GAA, WDPCP, RCAN2, GPR107, B4GALT6, S100A2, MAFB, SNX2, PGLYRP2, RNF24, SIKE1, GPATCH4, PTGIS, SKIC8, CISD2, SHPRH, POR, CLEC3B, NAGA, RPAP1,
PPIP5K1, CFAP90, MRPS28, MACROH2A1, SAMD7, UQCC1, C2CD4C, ACO1, LRRC75B, RANBP2, CACNB2, RHOC, SRF, F7, IMPDH2, TARS1, ELAC1, NUDT9, GSTA4, FGFR1OP2, INCA1, ST8SIA4, SCARF2, NSMF, ST6GAL2,
IMPDH1, UBAP1, SDC1, UBE2L6, NGLY1, ARHGAP30, RPS6, MIEF1, TENM1, PCSK2, EDDM3A, MAPKBP1, RARS2, SRSF3, CACNA1G, ADCK1, FKTN, CALCR, PYROXD1, CGGBP1, PLPP4, EPHA7, P2RX1, PIK3R3, TJAP1,
NKAIN1, SLC15A5, NHLRC2, DCAF12L2, TMPRSS4, ALOX5, C2orf68, CDPF1, ERN2, CCDC137, PPAT, OTOP1, SLC25A45, MGAT2, AKIRIN1, NDUFAF5, MAP4, FGFR3, YPEL5, PPP1CC, YPEL4, ALDH1A2, WRN, BICDL2, TCF20,
SLCO4C1, COX6C, LATS1, PLGRKT, SLC6A13, ATP6V0A1, DYNLRB2, ATP6AP1L, ABCC8, A1BG, FAM169A, SPIN2A, SCP2D1, IL3RA, GALNT11, ANKRD46, ARL6IP5, PNPLA5, EIF4ENIF1, EIF2B2, PRICKLE3, ARRDC1, CEP170B, CASP10, DBR1,
IGFLR1, FGF10, PEX19, ZNF628, SLC25A31, PTGES3L-AARSD1, SQSTM1, SERPINC1, KPNA1, INPP4B, COL15A1, TMEM200C, CELF3, RTBDN, BIN1, SYP, DNAI7, C1orf50, NQO2, LYRM7, ZNF514, SEMA6A, TOP1, ZNF157, BCAP31,
CAMK2G, RNF114, RDM1, HSFX2, MRPS5, YIF1A, LENG9, FLG, CD244, GFM1, DNM1, CBR3, TUBGCP2, ACSS3, OR10R2, KLF7, SYDE1, RAB35, MAPKAPK5, NUMBL, ECHS1, SPACDR, MSTO1, IFI6, ERGIC1,
EIF4G3, CERKL, NR3C1, PLEKHA3, KIDINS220, GRK2, ZHX3, IER5, LINC02875, C1orf21, PC, ROBO1, SLC29A1, VASN, GIP, CTDSP2, MORN3, ICE2, SPIDR, PTPN14, SYNGR2, PYROXD2, FZD8, TFAP2A, DNAJB7,
FHIP1B, DIP2C-AS1, ZNF791, OR8U3, APOBEC3D, ZZEF1, TMEM74B, KLKB1, SH3KBP1, HILPDA, NXNL1, ALCAM, SH2D4B, RIC8B, DGKH, ODF2L, UBA7, SPPL2A, FUT2, GPSM2, GIT2, CDK1, STK32B, SNW1, PIP4P1,
CHCHD3, KCNJ5, COQ8A, MBP, LEFTY1, MEIS2, H3C10, TRAPPC6B, MAGOH, POLR2F, TOMM70, FAM174C, EDEM2, MAST2, WDR54, ACTR2, MEP1A, METAP2, TBC1D9B, MYBPC1, DDX42, LACTB2, HHIP, DNA2, NUTM1,
KIF6, ACTR5, PDE4A, HAL, KBTBD7, ZNF148, SESN2, PANK2, SLC25A17, ENPP2, BTF3, TBCEL, TPR

Gene list: Parathyroid_gland
